# calcium ion transport

Organism: Drosophila melanogaster
Source: Gene Ontology annotations
Aspect: biological process
Evidence codes: IBA biological aspect of ancestor; IDA direct assay; IEA electronic annotation; IGI genetic interaction; IMP mutant phenotype; ISS sequence or structural similarity; NAS non-traceable author statement; TAS traceable author statement

The directed movement of calcium (Ca) ions into, out of or within a cell, or between cells, by means of some agent such as a transporter or pore.

Genes annotated directly (26):
- brv1 (brivido-1): involved in, ISS PMID:10798390
- brv2 (brivido-2): involved in, ISS PMID:10798390
- brv3 (brivido-3): involved in, ISS PMID:10798390
- Ca-alpha1D (Ca[2+]-channel protein alpha[[1]] subunit D): involved in, NAS PMID:10798390
- cac (cacophony): involved in, NAS PMID:10798390; IMP PMID:16820014
- CG30048 (uncharacterized protein): involved in, ISS PMID:35411063
- fwe (flower): involved in, IDA PMID:19737521
- GluRIIA (Glutamate receptor IIA): involved in, IDA PMID:25918369
- GluRIIB (Glutamate receptor IIB): involved in, IDA PMID:25918369
- GluRIIC (Glutamate receptor IIC): involved in, IDA PMID:25918369
- GluRIID (Glutamate receptor IID): involved in, IDA PMID:25918369
- GluRIIE (Glutamate receptor IIE): involved in, IDA PMID:25918369
- iav (inactive): involved in, ISS PMID:10798390
- Itpr (Inositol 1,4,5,-trisphosphate receptor): involved in, IGI with MCU PMID:28726639; IEA
- nan (nanchung): involved in, ISS PMID:10798390
- Nckx30C (Nckx30C): involved in, IMP PMID:10545508; IDA PMID:12502573; ISS PMID:12502573
- nompC (no mechanoreceptor potential C): involved in, ISS PMID:10798390
- pain (painless): involved in, ISS PMID:10798390
- Pkd2 (Polycystic kidney disease 2): involved in, ISS PMID:35411063
- pyx (pyrexia): involved in, IDA PMID:15731759; ISS PMID:10798390
- RyR (Ryanodine receptor): involved in, TAS PMID:8276118; IEA
- trp (transient receptor potential): involved in, IMP PMID:1314617; ISS PMID:11960680
- TrpA1 (Transient receptor potential cation channel A1): involved in, IDA PMID:18548007
- Trpgamma (Transient receptor potential cation channel gamma): involved in, ISS PMID:10896160
- trpl (transient receptor potential-like): involved in, IDA PMID:11514552; ISS PMID:11960680; ISS PMID:1314616
- wtrw (water witch): involved in, ISS PMID:10798390

Genes annotated directly: involved in, IBA (13):
- Ca-beta (Ca2+-channel-protein-beta-subunit)
- CG42685 (uncharacterized protein)
- nAChRalpha1 (nicotinic Acetylcholine Receptor alpha1)
- nAChRalpha2 (nicotinic Acetylcholine Receptor alpha2)
- nAChRalpha3 (nicotinic Acetylcholine Receptor alpha3)
- nAChRalpha4 (nicotinic Acetylcholine Receptor alpha4)
- nAChRalpha5 (nicotinic Acetylcholine Receptor alpha5)
- nAChRalpha6 (nicotinic Acetylcholine Receptor alpha6)
- nAChRalpha7 (nicotinic Acetylcholine Receptor alpha7)
- nAChRbeta1 (nicotinic Acetylcholine Receptor beta1)
- nAChRbeta2 (nicotinic Acetylcholine Receptor beta2)
- nAChRbeta3 (nicotinic Acetylcholine Receptor beta3)
- NtR (NtR)

Genes annotated directly: involved in, ISS (9):
- BI-1 (Bax Inhibitor-1)
- Mics1 (Mitochondrial morphology and cristae structure 1)
- CG1090 (uncharacterized protein)
- Nmda1 (N-methyl-D-aspartate receptor-associated protein)
- Recs1 (Recs1)
- CG2076 (uncharacterized protein)
- Lfg (Lifeguard)
- CG30379 (uncharacterized protein)
- stj (straightjacket)

Genes annotated directly: involved in, IEA (4):
CG42542, SERCA, Calx, SPoCk

Further genes annotated to more specific terms (33):
- MICU1 (Mitochondrial calcium uptake 1)
- Stacl (Stac-like)
- CG17167 (uncharacterized protein)
- PMCA (plasma membrane calcium ATPase)
- zyd (zydeco)
- Letm1 (Leucine zipper and EF-hand containing transmembrane protein 1)
- EMRE (Essential MCU regulator)
- Or10a (Odorant receptor 10a)
- norpA (no receptor potential A)
- Prestin (prestin)
- MCU (Mitochondrial calcium uniporter)
- MICU3 (Mitochondrial calcium uptake 3)
- Or7a (Odorant receptor 7a)
- Orai (orai)
- dpr3 (defective proboscis extension response 3)
- Or98a (Odorant receptor 98a)
- CG10470 (uncharacterized protein)
- CG12061 (uncharacterized protein)
- Ca-Ma2d (Ca[2+] channel Muscle-specific alpha2/delta subunit)
- stol (stolid)
- CG8060 (uncharacterized protein)
- CG43321 (uncharacterized protein)
- CG4704 (uncharacterized protein)
- CG34430 (uncharacterized protein)
- CG33673 (uncharacterized protein)
- Or94b (Odorant receptor 94b)
- KaiR1D (Kainate-type ionotropic glutamate receptor subunit 1D)
- aralar1 (aralar1)
- Ca-alpha1T (Ca[2+]-channel protein alpha[[1]] subunit T)
- Plc21C (Phospholipase C at 21C)
- sl (small wing)
- CG16868 (uncharacterized protein)
- Stim (Stromal interaction molecule)

Identifier: GO:0006816
Synonyms: calcium transport
Parent terms: is a metal ion transport
Child terms with annotated genes: store-operated calcium entry (3); Golgi calcium ion transport (2); calcium ion import (6); calcium ion transmembrane transport (65); calcium ion import into cytosol (5)
